Organism: Homo sapiens
Source: ChEA3 tissue library, lung
Content: genes co-expressed with the factor in samples of this tissue

Co-expressed genes (300):
PLEKHM2, PRKACA, ZDHHC8, TEAD3, CD276, PLPPR2, ZC3H7B, EVI5L, POFUT2, NCKAP5L, EHBP1L1, VASN, MYO9B, PEA15, LAMP1, SMTN, LMNA, MAP7D1, PIP5K1C, SLC9A1, NAB2, PLXNA1, RHBDF1, FBRS, DOT1L,
MGRN1, ARHGDIA, ZBTB47, SLC39A13, COLGALT1, SCARF2, TJAP1, SBNO2, TIMP2, HOMER3, PLXNA3, VPS9D1, MARVELD1, PDLIM7, BAG6, SKI, VPS37C, PIEZO1, NIBAN2, SLC66A2, MAPK3, ARHGEF17, CDC42EP1, BAHD1, IL4R,
SRF, SCYL1, RING1, MMP14, CERCAM, PLOD3, SLC2A10, BRPF3, SSC5D, LMF2, MXRA8, GNAI2, ZYX, MGAT1, EHD2, MLLT1, ZMIZ1, QSOX1, CHPF, MAPK7, PNPLA6, DAPK3, MIER2, RXRB, MAP4,
LATS2, PTPN23, PXN, TPD52L2, CITED2, ITGA5, KDM6B, BTBD2, RIPOR1, METRNL, PPP1R18, AP2A1, WIZ, DVL3, ADAMTSL4, TTYH3, GNB2, NES, GAK, MAN2B2, MED15, RP13-128O4.3, EFEMP2, PLOD1, GPSM1,
LRP1, RARG, ARHGAP23, CNOT12, GAS6, AKT1, RAB7A, PLCB3, BACE1, ABCC10, MFGE8, DNM2, RARA, PABPC4, TSC22D4, REXO1, UPF1, MAPKAPK2, RGMB, NT5E, RP5-1174J21.1, EML3, MRC2, LIMK1, FRS3,
SLC12A9, SLC16A3, AGAP3, SERPINH1, NDST1, MTSS2, MYH9, ZBTB22, SEMA4C, HDAC7, CSNK1D, CNTNAP1, CHPF2, RIN1, PPP2R5B, DVL1, TYK2, LZTR1, USP35, MINK1, TMEM184B, ARHGEF10L, BCAR1, GRINA, DUSP7,
NPR2, COL6A2, PHC2, AC007325.1, SNAI1, TNK2, CHMP4B, RRBP1, RUNX1, CUL7, MRAS, TESK1, SIN3B, PRRC2A, COL6A1, TBC1D10B, EHD4, MAN2B1, SORBS3, TOR4A, THBS1, RP11-775L16.1, SLC39A7, TRIM8, TOM1L2,
SIRPA, ATOSB, GJC2, ICAM5, ADGRA2, NFIX, AC007387.2, AC027612.1, MNMIP1, CSPG4, ENG, ARL8A, SAMD4A, IMPDH1P10, TTYH2, MTCH1, HDAC10, EVA1A, NLGN2, RP11-738O11.13, PGAP6, SLC26A11, WNT5B, BMP1, ATN1,
GPR176, STX4, ZMIZ2, AC080002.1, CTD-2623N2.3, MICAL2, PBX2, RP11-485M7.1, TMEM63B, RPS6KA4, SPEG, FN1, RPL23AP41, CEP170B, DLG4, CCDC85B, ADAMTS2, SH2B1, COL16A1, PLD2, COL1A1, SH3RF3, FLNC, MCRIP2P1, FAM20C,
CAVIN1, TMEM214, PIAS3, VEGFA, ELL2, RP11-97F8.1, DEFB133, RP11-585K6.2, TRIP6, SLC26A6, TSC2, RPS3P1, SERINC2, ANAPC2, DNAJB2, LRRC8A, ABCD1, PHLDA1, SLC12A4, SYDE1, LOXL1, CH17-333M13.1, ZNF736P1Y, PIK3R2, FSCN1,
PCDHGB5, TICAM1, TRMT112P1, FKBP10, RP11-113K21.1, TP53INP2, LOX, PCDHGB7, TRAM2, MEF2D, PCDHGC5, TMEM259, MICALL2, ZSWIM4, LAMB2, MICAL1, PRKCSH, ARAP1, DCTN1, OXSR1, RP5-882O7.1, CTIF, DLGAP4, PPP6R2, UNC119,
SH3BP4, ANPEP, OAF, RPL29P12, HSPE1P2, EVA1B, SELENOO, COL1A2, TPM4, MKNK2, DKK3, PRRX2, FBRSL1, KLF16, EMILIN1, PITPNM3, KLF2P1, MICALL1, ADAMTS1, NCSTN, RPL23AP17, XRCC6P1, RP11-1166P10.1, SIDT2, BDKRB1

Transcription factor: PPARD (peroxisome proliferator activated receptor delta)
